Transcription factor: TCF15 (transcription factor 15)
Species: Homo sapiens
Database: ChEA3 tissue library, innate immunity
Content: genes co-expressed with the factor in samples of this tissue

Co-expressed genes (300):
KLRG2, SAPCD2, CPNE7, TLX1, KCNG3, ACTL8, EPHA8, NEFH, SOX18, NPW, MRPL50P2, CTC-360G5.8, LAMC3, JAG2, SDHDP2, RP11-1012A1.7, MAGEA4, RP11-433O3.1, RP11-137J7.3, MAGEA5P, NPM1P10, KIF26A, CBS, HMGN2P15, MEIOB,
OR7E39P, NT5DC2, PACSIN3, PFAS, RPL13P, NEFHP1, RPL23AP29, UBE2SP1, RPL23AP6, SNRPEP4, SHE, CDH5, LDHAP7, ABC7-42404400C24.1, MYBBP1A, RHOT1P3, GLP1R, SP7, GNPNAT1, HSP90AB2P, TMEM52, RP13-444K19.1, RP5-1121H13.1, LRPPRC, POLR3G,
CLUH, NOLC1, TEAD4, RP13-1032I1.10, SYT15, EEF1A2, RP11-331F4.1, DUSP9, B4GALNT3, EPCAM, COMMD3-BMI1, TDRD10, GSPT1, RP11-384C12.1, PGA5, PTGER3, IGF2BP1, MDM2, LMNB2, AC019129.1, RP5-877J2.1, RAC3, EIF5A, EMILIN3, ODC1,
HNRNPUP1, RPL36AP55, PLD6, TRAP1, IPO7, NEUROG3, DNAAF3, NPM1P45, SACK1B, EEF2, SNRPFP1, MYC, PYCR1, NPM1P48, EIF3B, RP11-831H9.11, DNAAF5, RPS7P9, DDX21, SCN5A, PSMC4, ATAD3A, HSPA8, POLR1A, E2F2,
HSPE1P3, ABCC4, RPSAP70, COA7, RTN4RL1, PIERCE1, FASN, TERT, SLC22A31, TRIM71, DHFR, PDCL3P3, PAICS, SEMA3G, RPL12P38, RP11-1042B17.1, EEF1A1P5, IGF2BP3, OR1F1, KHSRP, IPO4, TTLL12, PLK1, ALDH18A1, RP11-419N10.5,
MTHFD1L, RPL19P11, CKS1BP3, KREMEN2, AC011043.2, AC011841.1, RPS15AP17, TCP1, CCDC86, PARP1P1, CDC25A, TSLIG3A, EIF3C, NPM1P31, NPM1, PDCD11, EIF4G1, HNRNPAB, CHRD, MEIOSIN, FKBP4, SLC7A2, ZNF887P, NOC2L, URB1,
INPP5J, NOP14, LRRC4, RCC1, PI16, RP3-323K23.3, PSME3, ADRB1, RPS23P2, TWNK, SENP3, PA2G4, TMEM201, HNRNPA1P57, PRMT5, THPO, AHCY, SIGLEC12, NDC1, SYNCRIP, CNNM1, DHX33, KB-1396H2.2, WDR3, TSR1,
NOC3L, ERCC2, RSL1D1, HSPD1, PABPC1P2, STK25, RPS2, ANAPC1, VDAC1, RANP1, KRT86, HNRNPA1P19, FGFR4, AKR7A3, PRPF19, IPO5, GART, PRRX2, RPP25, CSNK2A2, RP5-862P8.2, RP11-700P18.1, EEF1A1P34, AC021021.1, BOP1,
WDR5, MAPK12, LRFN1, RPL23AP20, TNNC1, INTS13, RPL14, NAA15, MCM10, C1QBP, HSPA9, CABLES1, ZC3HAV1L, GEMIN5, RP11-395M19.1, TCOF1, FAM81A, CAPRIN1, CTC-444N24.9, PLEKHH1, CLPX, RP11-95P9.1, RP11-83M16.3, CARNMT1, NOP56,
B9D1, RFK, HAPLN4, C12orf56, MTCO1P14, KRT18P21, MRPS2, CFAP97, INCENP, CSE1L, PKP4, EIF5B, PGA4, CARM1, TOMM70, DNAJC11, KCNQ4, RP11-678G14.5, NPM3, CCT6A, NID1, MEIS3P2, FKBP4P7, MRPS27, JPT2,
PIGFP3, SCO1, PRPF8, NAA50, CD70, SUPV3L1, CCT7, GCNT1, LIN28B, RPL36AP21, PES1, MCCC2, RANBP1, NAT10, FBL, GUF1, MGAM2, GNL3, WDR36, PRMT3, PITPNM2, DEPDC1, PSMG1, RPL27AP8, SLC35F2,
OSTCP4, ASS1P11, SLC16A1, POLR1B, COLGALT2, RP11-643N23.1, PPIAL4D, TIMD4, SELENOI, CPOX, HSPA4, RPL17P25, EI24P4, CGREF1, RNFT1P3, NLN, RP11-307L3.2, RP11-3J10.7, FERMT1, ALDH1L2, EI24, MRPL30, RP11-752P2.2, BX255923.2, TMEM63C
